Transcription factor: HES1 (hes family bHLH transcription factor 1)
Species: Homo sapiens
Database: ChEA3, GTEx co-expression library
Content: the 300 genes whose expression follows the factor's most closely across GTEx samples

Co-expressed genes (300):
BHLHE40, NR1D1, IRF6, NECTIN4, TFAP2C, TFAP2A, TP63, RHOV, PPP1R13L, TUFT1, JUP, SACK1B, ZNF750, RNF39, SDR42E1, CAPNS2, CARD14, GATA3, RAB14, GRHL2, PERP, PARD6G, ARHGEF19, ARHGEF5, TRIM29,
SLC39A2, BNIPL, MIR205HG, SIK1, KLF5, GPR87, LINC00640, FOXN1, CWH43, GRHL1, SCARNA17, VAV3, KLF4, HS3ST6, SEMA3F, POU2F3, ADGRF2P, IL20RB, DSC3, KRT14, RDH12, DSP, EPHB3, ALS2CL, TINCR,
ZFP36L1, RAB38, KLC3, NIPAL4, RASSF10, BICD2, SDC1, NTF4, VANGL2, ETV3, RARG, KRT1, KLF8, PLEKHN1, RDH13, EFNA4, MAP3K1, ACVR2A, GJB3, TMEM134, SLC10A6, IRX4, CENPP, GJB4, PKP3,
LGALS7, SPPL3, NRARP, ANKRD35, RAPGEFL1, ERBB2, PGLYRP4, TLCD3A, ATAD2B, PROM2, KRT10, EPHX3, KRT80, SBSN, SDR9C7, TGM5, ALDH3B2, LAD1, DEGS1, EFNA3, ESRP1, ADGRF4, TBC1D10A, TP53AIP1, EXPH5,
CBLC, TMEM45A, GJB5, EVPL, DLX5, CELSR1, GRB7, IL36R, CERS3, LRIG3, JAG1, CXADR, KDF1, TNFRSF19, ZBTB7C, IL20RA, RAB25, IGSF3, PKP1, STK24, DLX3, DMKN, WEE1, KCNK7, PGAP2,
WNT3, KRT77, CHMP4C, PPP1R14C, SACK1C, KLK11, TMEM79, SERPINB5, FZD10, IRX5, PGLYRP3, SH2D3A, TOB1, TMEM254, IRX3, CAMSAP3, SERTAD2, ATP6V1C2, ACVR1B, C19orf33, DAPL1, SPINT1-AS1, CCL27, REEP4, CASZ1,
KLF3, LARGE2, COL17A1, CLDN1, SPINT1, IQANK1, CCDC120, SH3GL1, IRF2BP2, ARHGEF35, TMPRSS13, CLEC2A, LYPD3, AADACL2, PLA2G3, WNT7B, NAB1, SPTSSB, EDDM13, STAP2, VPS36, POF1B, PHLDB3, MIDEAS, WNT4,
LINC00885, GSDMC, TNS4, EFNA5, RBBP8NL, LGALSL, EFNA1, KRTDAP, DSC1, CTNNBIP1, LINC01805, EGFR, LRRC1, GAL3ST4, OVOL2, PLA2G4F, MIR567, KLK7, SACK1G, RIPK4, TPRG1, SPTLC3, LY6G6C, LIPK, NFE2L2,
SULT2B1, THEM5, DSG1, CTNND1, LPIN3, OTULIN, ARID1B, PLA2G4E, KIAA1671, LY6D, HES2, PTK6, ITPRIP, KRT15, MLIP-IT1, SERPINB7, SLC35F2, PPFIBP2, RREB1, KRT5, GLTP, NCCRP1, TACSTD2, ACER1, SACK1H,
CDC42BPG, IRX2, RPLP1, BPIFC, ZNF385A, ALOX12B, ACAD9, MAF, IGFL2, CASP14, MAGI1-IT1, SYT8, IGFL3, DUSP7, CNOT2, DEGS2, FAM110A, ABCA12, GGT6, PTPN13, ARL4D, CYP4F22, AJUBA, WFDC5, NIPAL1,
CLTB, COL7A1, IL18, C3orf52, TENT5B, SERPINA12, RTL6, SLURP1, SMAD5-AS1, LRP4-AS1, RNH1, CDHR1, OVCH2, CLIC3, FRMD4B, INAVA, OR2A7, EPS8L1, TRPV4, EGFR-AS1, RPS6KB2, MYCL, HOPX, INKA1, EGLN3,
WNT16, METRNL, CD207, ETS2, CA12, CDCP1, IVL, IL36RN, COXFA4L2, C6orf132, GPR157, LDAF1, SFN, TANC1, LIPM, IL17RE, MIR210HG, CD1A, ESRP2, DIS3L2, ZDHHC5, BARD1, MAL2, KLK8, RELCH
